# GO2000727 positive regulation of cardiac muscle cell differentiation

Organism: Rattus norvegicus
Source: miEAA, miRWalk GO mature

microRNAs (2):
rno-miR-9a-5p, rno-miR-145-5p
